Organism: Homo sapiens
Source: Harmonizome dataset Pathway Commons Protein-Protein Interactions
Set type: interacting protein
Association: protein-protein associations from low-throughput or high-throughput protein-protein interaction data
Measurement: association by data aggregation

Genes (2):
- PRKG2 (protein kinase cGMP-dependent 2)
- PRKG1 (protein kinase cGMP-dependent 1)

Gene set: KCNMB3
potassium channel subfamily M regulatory beta subunit 3. MaxiK channels are large conductance, voltage and calcium-sensitive potassium channels which are fundamental to the control of smooth muscle tone and neuronal excitability. MaxiK channels can be formed by 2 subunits: the pore-forming alpha subunit and the modulatory beta subunit. The protein encoded by this gene is an auxiliary beta subunit which may partially inactivate or slightly decrease the activation time of MaxiK alpha subunit currents. Alternative splicing results in multiple transcript variants. A related pseudogene has been identified on chromosome 22. [provided by RefSeq, Jul 2009] (NCBI Entrez Gene Database, 27094)
Link: http://www.ncbi.nlm.nih.gov/gene/27094
